Organism: Homo sapiens
Source: Harmonizome dataset DisGeNET Gene-Disease Associations
Set type: disease
Association: gene-disease associations curated from genetic association studies
Measurement: genetic association by data aggregation from genome-wide association and other genetic association studies

Genes (40):
- AICDA (activation induced cytidine deaminase)
- AQP5 (aquaporin 5)
- ATN1 (atrophin 1)
- CALR (calreticulin)
- CD2 (CD2 molecule)
- CD4 (CD4 molecule)
- CD40 (CD40 molecule)
- CD40LG (CD40 ligand)
- CXCR4 (C-X-C motif chemokine receptor 4)
- EGFR (epidermal growth factor receptor)
- FPR2 (formyl peptide receptor 2)
- IFNG (interferon gamma)
- IGH (immunoglobulin heavy locus)
- IL10 (interleukin 10)
- IL17A (interleukin 17A)
- IL21 (interleukin 21)
- IL2RA (interleukin 2 receptor subunit alpha)
- IL5 (interleukin 5)
- IL6 (interleukin 6)
- ISG20 (interferon stimulated exonuclease gene 20)
- KNG1 (kininogen 1)
- LCN2 (lipocalin 2)
- LTA (lymphotoxin alpha)
- LTB (lymphotoxin beta)
- LY9 (lymphocyte antigen 9)
- OSM (oncostatin M)
- P2RX7 (purinergic receptor P2X 7)
- PIK3CD (phosphatidylinositol-4,5-bisphosphate 3-kinase catalytic subunit delta)
- RAG1 (recombination activating 1)
- SSB (small RNA binding exonuclease protection factor La)
- TFEB (transcription factor EB)
- TGFA (transforming growth factor alpha)
- TLR4 (toll like receptor 4)
- TLR7 (toll like receptor 7)
- TNF (tumor necrosis factor)
- TNFRSF9 (TNF receptor superfamily member 9)
- TNFSF13 (TNF superfamily member 13)
- TNFSF13B (TNF superfamily member 13b)
- TRAF6 (TNF receptor associated factor 6)
- TRIM21 (tripartite motif containing 21)

Gene list: Sialadenitis
Link: https://www.disgenet.org/browser/0/1/0/C0037023
